ICX5600070
Homo sapiens, Probes & Drugs

Targets (4):
- SLC6A4 (solute carrier family 6 member 4): biochemical pActivity 6.7
- SLC6A2 (solute carrier family 6 member 2): biochemical pActivity 5.21
- BCHE (butyrylcholinesterase): biochemical pActivity 7.39
- ACHE (acetylcholinesterase (Yt blood group)): biochemical pActivity 7.5
